Organism: Rattus norvegicus
Source: Rat Genome Database disease ontology annotations
Evidence codes: ISO sequence orthology

Genes annotated directly (2):
- Itpr1 (inositol 1,4,5-trisphosphate receptor, type 1): ISO from OMIM; ISO from ClinVar PMID:10664581; ISO PMID:20082166; 2 more
- Rubcn (rubicon autophagy regulator): ISO from ClinVar PMID:25741868

Disease: spinocerebellar ataxia 15
An autosomal dominant cerebellar ataxia that is characterized by progressive ataxia, nystagmus, dysarthria and dysphagia, has material basis in mutation in the ITPR1 gene.
Identifier: DOID:0050965
Synonyms: SCA15; SCA16; spinocerebellar ataxia 16; spinocerebellar ataxia type 15; spinocerebellar ataxia type 15/16; spinocerebellar ataxia type 16
Parent terms: is a autosomal dominant cerebellar ataxia
